Organism: Homo sapiens
Source: KEA3, STRING.bind library
Content: physical partners from STRING

Interacting proteins (15):
ADRB1, ADRB2, ARR3, ARRB1, ARRB2, CALM1, CALM2, CALM3, GNA11, GNA14, GNA15, GNAQ, GRK2, GRK3, SMO

Kinase: GRK5 (G protein-coupled receptor kinase 5)
